# muscle fiber cytoplasmatic inclusion bodies

Organism: Homo sapiens
Source: Harmonizome dataset HPO Gene-Disease Associations
Set type: phenotype
Association: gene-phenotype associations by mapping disease genes to disease phenotypes
Measurement: association by data aggregation

The presence of inclusion bodies within the cytoplasm of muscle cells. Inclusion bodies are aggregates (deposits) or stainable material, usually misfolded proteins. (Human Phenotype Ontology, HP_0100303)

Genes (10):
- ACTA1 (actin alpha 1, skeletal muscle)
- CFL2 (cofilin 2)
- FLNC (filamin C)
- KBTBD13 (kelch repeat and BTB domain containing 13)
- MYOT (myotilin)
- NEB (nebulin)
- RYR1 (ryanodine receptor 1)
- TNNT1 (troponin T1, slow skeletal type)
- TPM2 (tropomyosin 2)
- TPM3 (tropomyosin 3)

Link: http://compbio.charite.de/hpoweb/showterm?id=HP:0100303
